# intrinsic apoptotic signaling pathway in response to osmotic stress

Organism: Macaca mulatta
Source: Gene Ontology annotations
Aspect: biological process
Evidence codes: IEA electronic annotation

The series of molecular signals in which an intracellular signal is conveyed to trigger the apoptotic death of a cell. The pathway is induced in response to changes in intracellular ion homeostasis, and ends when the execution phase of apoptosis is triggered.

Genes annotated directly (1):
- CASP3 (caspase 3): involved in, IEA

Identifier: GO:0008627
Parent terms: is a cellular response to osmotic stress; is a intrinsic apoptotic signaling pathway
